abnormal head fold morphology
Mus musculus, Mouse Genome Informatics, Mammalian Phenotype annotations of single-gene genotypes

any structural anomaly of the crescent-shaped, ventrally located fold of the embryonic disc at the future cephalic end of the developing embryo; it constitutes the first body fold, and initiates brain, foregut and heart development

Identifier: MP:0011257
Synonyms: abnormal headfold morphology
Parent terms: is a abnormal embryonic tissue morphology
Child terms with annotated genes: absent head fold (50)

Genes whose perturbation gives this phenotype (11):
- Qki (quaking, KH domain containing RNA binding): Qki<qk-kt1>/Qki<qk-kt1> PMID:10328999
- Gng5 (G protein subunit gamma 5): Gng5<tm1.1Rbs>/Gng5<tm1.1Rbs> PMID:24599258
- Supt20 (SPT20 SAGA complex component): Supt20<Gt(RRK304)Byg>/Supt20<Gt(RRK304)Byg> PMID:16751104
- Crb2 (crumbs family member 2): Crb2<tm1Vlcg>/Crb2<tm1Vlcg> PMID:22072575
- Ctdnep1 (CTD nuclear envelope phosphatase 1): Ctdnep1<tm1Ryn>/Ctdnep1<tm1Ryn> PMID:23469192; Ctdnep1<tm2Ryn>/Ctdnep1<tm2Ryn> PMID:23469192
- Prkci (protein kinase C, iota): Prkci<tm1Ltg>/Prkci<tm1Ltg> PMID:23690951; Prkci<tm1.1Rfar>/Prkci<tm1.1Rfar> PMID:23690951
- Ptk2 (PTK2 protein tyrosine kinase 2): Ptk2<tm1Imeg>/Ptk2<tm1Imeg> PMID:7478517
- Fgfr1 (fibroblast growth factor receptor 1): Fgfr1<tm1Jrt>/Fgfr1<tm1Jrt> PMID:8001822
- Lefty2 (left-right determination factor 2): Lefty2<tm1Hmd>/Lefty2<tm1Hmd> PMID:10518210
- Tet1 (tet methylcytosine dioxygenase 1): Tet1<Gt(RRG140)Byg>/Tet1<Gt(RRG140)Byg> PMID:28504700
- Cnbp (cellular nucleic acid binding protein): Cnbp<m1Hrb>/Cnbp<m1Hrb> PMID:12588852

Further genes annotated to more specific terms (50):
- 2310011J03Rik (RIKEN cDNA 2310011J03 gene)
- Actr8 (ARP8 actin-related protein 8)
- Ap2s1 (adaptor-related protein complex 2, sigma 1 subunit)
- B4gat1 (beta-1,4-glucuronyltransferase 1)
- Bcs1l (BCS1 homolog, ubiquinol-cytochrome c reductase complex chaperone)
- Borcs6 (BLOC-1 related complex subunit 6)
- Casc3 (exon junction complex subunit)
- Ccdc59 (coiled-coil domain containing 59)
- Cenpo (centromere protein O)
- Clpx (caseinolytic mitochondrial matrix peptidase chaperone subunit)
- Ddx59 (DEAD box helicase 59)
- Dolk (dolichol kinase)
- Eipr1 (EARP complex and GARP complex interacting protein 1)
- Elof1 (ELF1 homolog, elongation factor 1)
- Fastkd5 (FAST kinase domains 5)
- Glrx3 (glutaredoxin 3)
- Hars2 (histidyl-tRNA synthetase 2)
- Hlcs (holocarboxylase synthetase (biotin- [propriony-Coenzyme A-carboxylase (ATP-hydrolysing)] ligase))
- Ipo11 (importin 11)
- Isca1 (iron-sulfur cluster assembly 1)
- Mars2 (methionine-tRNA synthetase 2 (mitochondrial))
- Mob4 (MOB family member 4, phocein)
- Mrpl22 (mitochondrial ribosomal protein L22)
- Mrpl3 (mitochondrial ribosomal protein L3)
- Mrpl44 (mitochondrial ribosomal protein L44)
- Mrps18c (mitochondrial ribosomal protein S18C)
- Mrps22 (mitochondrial ribosomal protein S22)
- Mtpap (mitochondrial poly(A) polymerase)
- Mtx2 (metaxin 2)
- Nars2 (asparaginyl-tRNA synthetase 2 (mitochondrial)(putative))
- Ndufa11 (NADH:ubiquinone oxidoreductase subunit A11)
- Ndufa9 (NADH:ubiquinone oxidoreductase subunit A9)
- Ndufs8 (NADH:ubiquinone oxidoreductase core subunit S8)
- Nodal (nodal growth differentiation factor)
- Pkm (pyruvate kinase, muscle)
- Rab11a (RAB11A, member RAS oncogene family)
- Sdhaf2 (succinate dehydrogenase complex assembly factor 2)
- Ska2 (spindle and kinetochore associated complex subunit 2)
- Smad2 (SMAD family member 2)
- Sptssa (serine palmitoyltransferase, small subunit A)
- Strn3 (striatin, calmodulin binding protein 3)
- Taf13 (TATA-box binding protein associated factor 13)
- Timm22 (translocase of inner mitochondrial membrane 22)
- Tomm70a (translocase of outer mitochondrial membrane 70A)
- Tpk1 (thiamine pyrophosphokinase)
- Trit1 (tRNA isopentenyltransferase 1)
- Ube2m (ubiquitin-conjugating enzyme E2M)
- Washc4 (WASH complex subunit 4)
- Wdr25 (WD repeat domain 25)
- Ylpm1 (YLP motif containing 1)
